Organism: Homo sapiens
Source: Harmonizome dataset CCLE Cell Line Gene Mutation Profiles
Set type: cell line
Association: gene-cell line associations by mutation of gene in cell line
Measurement: gene mutation by hybrid capture sequencing

Genes (121):
- PRKD2 (protein kinase D2)
- PAX3 (paired box 3)
- MAP2K1 (mitogen-activated protein kinase kinase 1)
- AAK1 (AP2 associated kinase 1)
- ADAM28 (ADAM metallopeptidase domain 28)
- NCAM1 (neural cell adhesion molecule 1)
- MAP3K14 (mitogen-activated protein kinase kinase kinase 14)
- NLRP3 (NLR family pyrin domain containing 3)
- PIK3CA (phosphatidylinositol-4,5-bisphosphate 3-kinase catalytic subunit alpha)
- DDX1 (DEAD-box helicase 1)
- ITGB1 (integrin subunit beta 1)
- HNF1A (HNF1 homeobox A)
- MAF (MAF bZIP transcription factor)
- KCNH2 (potassium voltage-gated channel subfamily H member 2)
- PRKDC (protein kinase, DNA-activated, catalytic subunit)
- IRF4 (interferon regulatory factor 4)
- SH3GL1 (SH3 domain containing GRB2 like 1, endophilin A2)
- MAPK12 (mitogen-activated protein kinase 12)
- BMP4 (bone morphogenetic protein 4)
- EP300 (EP300 lysine acetyltransferase)
- ATR (ATR checkpoint kinase)
- TNFSF10 (TNF superfamily member 10)
- UNC13C (unc-13 homolog C)
- PREX2 (phosphatidylinositol-3,4,5-trisphosphate dependent Rac exchange factor 2)
- NYNRIN (NYN domain and retroviral integrase containing)
- BCL9 (BCL9 transcription coactivator)
- VPS13B (vacuolar protein sorting 13 homolog B)
- SACS (sacsin molecular chaperone)
- CHD5 (chromodomain helicase DNA binding protein 5)
- CEP43 (centrosomal protein 43)
- TFPT (TCF3 fusion partner)
- CNTN6 (contactin 6)
- GRIA3 (glutamate ionotropic receptor AMPA type subunit 3)
- TRPS1 (transcriptional repressor GATA binding 1)
- DACH1 (dachshund family transcription factor 1)
- MET (MET proto-oncogene, receptor tyrosine kinase)
- NUP98 (nucleoporin 98 and 96 precursor)
- CACNB2 (calcium voltage-gated channel auxiliary subunit beta 2)
- KAT6B (lysine acetyltransferase 6B)
- CSPP1 (centrosome and spindle pole associated protein 1)
- MAP3K9 (mitogen-activated protein kinase kinase kinase 9)
- DNAH8 (dynein axonemal heavy chain 8)
- LRP1 (LDL receptor related protein 1)
- MTCL1 (microtubule crosslinking factor 1)
- ADGRG4 (adhesion G protein-coupled receptor G4)
- MOS (MOS proto-oncogene, serine/threonine kinase)
- HDAC2 (histone deacetylase 2)
- ERBB4 (erb-b2 receptor tyrosine kinase 4)
- OBSCN (obscurin, cytoskeletal calmodulin and titin-interacting RhoGEF)
- CSF1R (colony stimulating factor 1 receptor)
- PDE4DIP (phosphodiesterase 4D interacting protein)
- CLTCL1 (clathrin heavy chain like 1)
- AKAP12 (A-kinase anchoring protein 12)
- PDZRN4 (PDZ domain containing ring finger 4)
- CDK11B (cyclin dependent kinase 11B)
- ITPR2 (inositol 1,4,5-trisphosphate receptor type 2)
- MAP3K1 (mitogen-activated protein kinase kinase kinase 1)
- MAML3 (mastermind like transcriptional coactivator 3)
- PMS1 (PMS1 homolog 1, mismatch repair system component)
- PCDH15 (protocadherin related 15)
- NPM1 (nucleophosmin 1)
- CILK1 (ciliogenesis associated kinase 1)
- HIF1A (hypoxia inducible factor 1 subunit alpha)
- LRP2 (LDL receptor related protein 2)
- NOS2 (nitric oxide synthase 2)
- HEPH (hephaestin)
- RAD50 (RAD50 double strand break repair protein)
- LRP1B (LDL receptor related protein 1B)
- NUP214 (nucleoporin 214)
- CDC5L (cell division cycle 5 like)
- MAP3K20 (mitogen-activated protein kinase kinase kinase 20)
- LATS2 (large tumor suppressor kinase 2)
- MLLT3 (MLLT3 super elongation complex subunit)
- TIAM1 (TIAM Rac1 associated GEF 1)
- DGKB (diacylglycerol kinase beta)
- NPR1 (natriuretic peptide receptor 1)
- TP53 (tumor protein p53)
- PML (PML nuclear body scaffold)
- TEC (tec protein tyrosine kinase)
- CDK12 (cyclin dependent kinase 12)
- UNC79 (unc-79 subunit of NALCN channel complex)
- TP63 (tumor protein p63)
- CHRNA5 (cholinergic receptor nicotinic alpha 5 subunit)
- RPS6KB1 (ribosomal protein S6 kinase B1)
- TTN (titin)
- CDK13 (cyclin dependent kinase 13)
- ALPK2 (alpha kinase 2)
- FN1 (fibronectin 1)
- TLN1 (talin 1)
- NAV3 (neuron navigator 3)
- TENM1 (teneurin transmembrane protein 1)
- ACACA (acetyl-CoA carboxylase alpha)
- VEGFC (vascular endothelial growth factor C)
- KNL1 (kinetochore scaffold 1)
- APC (APC regulator of Wnt signaling pathway)
- FLI1 (Fli-1 proto-oncogene, ETS transcription factor)
- RPGRIP1 (RPGR interacting protein 1)
- CAMK1D (calcium/calmodulin dependent protein kinase ID)
- ALPK1 (alpha kinase 1)
- NEK3 (NIMA related kinase 3)
- EIF2AK4 (eukaryotic translation initiation factor 2 alpha kinase 4)
- RECQL4 (RecQ like helicase 4)
- PPP3CA (protein phosphatase 3 catalytic subunit alpha)
- AKAP9 (A-kinase anchoring protein 9)
- BRCA2 (BRCA2 DNA repair associated)
- TMEM123 (transmembrane protein 123)
- PGR (progesterone receptor)
- JAK1 (Janus kinase 1)
- STK38 (serine/threonine kinase 38)
- ATM (ATM serine/threonine kinase)
- DYRK1A (dual specificity tyrosine phosphorylation regulated kinase 1A)
- FANCA (FA complementation group A)
- NR1H2 (nuclear receptor subfamily 1 group H member 2)
- ILK (integrin linked kinase)
- SMAD4 (SMAD family member 4)
- CXCL12 (C-X-C motif chemokine ligand 12)
- SMURF2 (SMAD specific E3 ubiquitin protein ligase 2)
- ETV1 (ETS variant transcription factor 1)
- ALS2 (alsin Rho guanine nucleotide exchange factor ALS2)
- EPHA6 (EPH receptor A6)
- TRIP11 (thyroid hormone receptor interactor 11)

Gene set: HGC27
This human gastric carcinoma cell line was established by culture of the metastatic lymph node from a gastric cancer patient diagnosed histological as undifferentiated carcinoma. (BRENDA Tissue and Enzyme Source Ontology, BTO_0004828)
